# acetyl-CoA biosynthetic process (GO:0006085)

Organism: Mus musculus
Source: miEAA, GO Annotations indirect mature

microRNAs (21):
- mmu-miR-302a-3p
- mmu-miR-17-5p
- mmu-miR-380-3p
- mmu-miR-181a-5p
- mmu-miR-105
- mmu-miR-324-3p
- mmu-miR-466d-5p
- mmu-miR-150-5p
- mmu-miR-26a-5p
- mmu-miR-9-5p
- mmu-miR-297a-5p
- mmu-miR-302d-3p
- mmu-miR-5127
- mmu-miR-291a-3p
- mmu-miR-466k
- mmu-miR-294-3p
- mmu-miR-302b-3p
- mmu-miR-127-3p
- mmu-miR-466l-5p
- mmu-miR-295-3p
- mmu-miR-466i-5p
